microRNA set: neurogenesis (GO:0022008)
Species: Homo sapiens
Database: miEAA, GO Annotations indirect mature

microRNAs (526):
hsa-miR-6875-3p, hsa-miR-4302, hsa-miR-155-3p, hsa-miR-548x-3p, hsa-miR-1297, hsa-miR-4276, hsa-miR-3163, hsa-miR-5692b, hsa-miR-125a-5p, hsa-miR-6796-5p, hsa-miR-7106-5p, hsa-miR-1248, hsa-miR-3613-3p, hsa-miR-16-1-3p, hsa-miR-518a-5p, hsa-miR-4264, hsa-miR-126-5p, hsa-miR-4797-3p, hsa-miR-6780a-3p, hsa-miR-5003-3p, hsa-miR-6882-5p, hsa-miR-331-3p, hsa-miR-4747-5p, hsa-miR-4498, hsa-miR-7155-3p,
hsa-miR-1296-3p, hsa-miR-7851-3p, hsa-miR-5192, hsa-miR-4464, hsa-miR-4802-5p, hsa-miR-4667-3p, hsa-miR-149-3p, hsa-miR-4659a-3p, hsa-miR-338-5p, hsa-miR-1825, hsa-miR-583, hsa-miR-1182, hsa-miR-193a-3p, hsa-miR-498-5p, hsa-miR-3606-3p, hsa-miR-592, hsa-miR-6082, hsa-miR-520b-3p, hsa-miR-215-5p, hsa-miR-4699-3p, hsa-miR-6881-3p, hsa-miR-3674, hsa-miR-603, hsa-miR-3124-3p, hsa-miR-6855-5p,
hsa-miR-548ap-3p, hsa-miR-3692-5p, hsa-miR-4531, hsa-miR-15b-5p, hsa-miR-579-3p, hsa-miR-3679-3p, hsa-miR-30e-5p, hsa-miR-3127-5p, hsa-miR-6842-5p, hsa-miR-1301-3p, hsa-miR-4763-3p, hsa-miR-500b-3p, hsa-miR-5586-3p, hsa-miR-544a, hsa-miR-4790-3p, hsa-miR-8085, hsa-miR-1470, hsa-miR-6821-3p, hsa-miR-3170, hsa-miR-483-3p, hsa-miR-3941, hsa-miR-150-5p, hsa-miR-2861, hsa-miR-3166, hsa-miR-6835-3p,
hsa-miR-4279, hsa-miR-4768-5p, hsa-miR-548aw, hsa-miR-19a-3p, hsa-miR-8089, hsa-miR-4700-5p, hsa-miR-16-5p, hsa-miR-144-3p, hsa-miR-6739-3p, hsa-miR-6826-3p, hsa-miR-762, hsa-miR-4311, hsa-miR-193a-5p, hsa-miR-1237-3p, hsa-miR-559, hsa-miR-6133, hsa-miR-486-3p, hsa-miR-208a-5p, hsa-miR-3668, hsa-miR-4701-5p, hsa-miR-372-3p, hsa-miR-6801-3p, hsa-miR-6835-5p, hsa-miR-1249-5p, hsa-miR-4646-5p,
hsa-miR-593-3p, hsa-miR-4251, hsa-miR-2681-5p, hsa-miR-1295b-5p, hsa-miR-3154, hsa-miR-940, hsa-miR-6760-3p, hsa-miR-130b-3p, hsa-miR-4680-3p, hsa-miR-5701, hsa-miR-194-3p, hsa-miR-4514, hsa-miR-6894-5p, hsa-miR-1207-5p, hsa-miR-193b-3p, hsa-miR-759, hsa-miR-6868-3p, hsa-miR-4692, hsa-miR-526b-5p, hsa-miR-3150b-3p, hsa-miR-186-3p, hsa-miR-539-5p, hsa-miR-744-3p, hsa-miR-4529-5p, hsa-miR-130a-3p,
hsa-miR-4667-5p, hsa-miR-324-5p, hsa-miR-5195-3p, hsa-miR-4263, hsa-miR-561-3p, hsa-miR-6868-5p, hsa-miR-138-5p, hsa-miR-548ah-3p, hsa-miR-124-3p, hsa-miR-4295, hsa-miR-6828-3p, hsa-miR-4465, hsa-miR-6738-3p, hsa-miR-323b-5p, hsa-miR-548bb-3p, hsa-miR-143-3p, hsa-miR-6502-3p, hsa-miR-548ae-3p, hsa-miR-4721, hsa-miR-548j-3p, hsa-miR-4516, hsa-miR-1253, hsa-miR-541-3p, hsa-miR-7111-3p, hsa-miR-548aq-3p,
hsa-miR-6127, hsa-miR-3140-3p, hsa-miR-4695-5p, hsa-miR-362-3p, hsa-miR-298, hsa-miR-5692a, hsa-miR-615-3p, hsa-miR-450b-5p, hsa-miR-7847-3p, hsa-miR-205-5p, hsa-miR-155-5p, hsa-miR-301a-3p, hsa-miR-6833-3p, hsa-miR-7154-3p, hsa-miR-2116-5p, hsa-miR-9-3p, hsa-miR-646, hsa-miR-8059, hsa-miR-153-5p, hsa-miR-6887-5p, hsa-miR-127-5p, hsa-miR-208b-5p, hsa-miR-7-5p, hsa-miR-503-5p, hsa-miR-513a-3p,
hsa-miR-301a-5p, hsa-miR-6754-5p, hsa-miR-4538, hsa-miR-122-5p, hsa-miR-5696, hsa-miR-328-5p, hsa-miR-9500, hsa-miR-33a-3p, hsa-miR-4482-3p, hsa-miR-598-3p, hsa-miR-6810-3p, hsa-miR-329-3p, hsa-miR-7845-5p, hsa-miR-6165, hsa-miR-4678, hsa-miR-25-3p, hsa-miR-924, hsa-miR-6770-5p, hsa-miR-6501-5p, hsa-miR-199b-5p, hsa-miR-22-5p, hsa-miR-6761-5p, hsa-miR-637, hsa-miR-6838-5p, hsa-miR-1227-3p,
hsa-miR-192-5p, hsa-miR-6873-5p, hsa-miR-3924, hsa-miR-5582-5p, hsa-miR-6130, hsa-miR-4472, hsa-miR-6893-5p, hsa-miR-4446-5p, hsa-miR-34a-5p, hsa-miR-149-5p, hsa-miR-21-5p, hsa-miR-548z, hsa-miR-3663-5p, hsa-miR-130b-5p, hsa-miR-374b-3p, hsa-miR-4510, hsa-miR-30a-5p, hsa-miR-4524a-5p, hsa-miR-146a-5p, hsa-miR-204-5p, hsa-miR-3121-5p, hsa-miR-6808-5p, hsa-miR-98-5p, hsa-miR-375-3p, hsa-miR-6885-5p,
hsa-miR-301b-3p, hsa-miR-143-5p, hsa-miR-5001-5p, hsa-miR-188-5p, hsa-miR-6509-5p, hsa-miR-32-5p, hsa-miR-326, hsa-miR-668-3p, hsa-miR-6763-5p, hsa-miR-4450, hsa-miR-6730-3p, hsa-miR-4784, hsa-miR-204-3p, hsa-miR-574-3p, hsa-miR-27a-3p, hsa-miR-181a-5p, hsa-miR-369-3p, hsa-miR-224-5p, hsa-miR-766-5p, hsa-miR-6790-3p, hsa-miR-548t-3p, hsa-miR-4743-5p, hsa-miR-8063, hsa-miR-1208, hsa-miR-663b,
hsa-miR-3136-3p, hsa-miR-331-5p, hsa-miR-597-5p, hsa-miR-4677-5p, hsa-miR-145-5p, hsa-miR-320a-3p, hsa-miR-7156-5p, hsa-miR-335-5p, hsa-miR-3180-5p, hsa-miR-24-3p, hsa-miR-324-3p, hsa-miR-944, hsa-miR-128-3p, hsa-miR-95-5p, hsa-miR-1296-5p, hsa-miR-6784-5p, hsa-miR-769-5p, hsa-miR-4732-5p, hsa-miR-19b-3p, hsa-miR-3116, hsa-miR-548d-3p, hsa-miR-6072, hsa-miR-133b, hsa-miR-6745, hsa-miR-5197-3p,
hsa-miR-4656, hsa-miR-194-5p, hsa-miR-302b-3p, hsa-miR-542-5p, hsa-miR-6857-3p, hsa-miR-4755-3p, hsa-miR-4270, hsa-miR-26a-5p, hsa-miR-6795-5p, hsa-miR-1-5p, hsa-miR-4446-3p, hsa-miR-93-3p, hsa-miR-1238-3p, hsa-miR-29b-1-5p, hsa-miR-1915-3p, hsa-miR-20a-5p, hsa-miR-219a-2-3p, hsa-miR-6852-5p, hsa-miR-491-5p, hsa-miR-2113, hsa-miR-302d-3p, hsa-miR-6803-5p, hsa-miR-7107-5p, hsa-miR-27a-5p, hsa-miR-1343-5p,
hsa-miR-6834-5p, hsa-miR-6785-5p, hsa-miR-23a-3p, hsa-miR-367-5p, hsa-miR-361-5p, hsa-miR-3622b-5p, hsa-miR-185-5p, hsa-miR-4328, hsa-miR-548e-5p, hsa-miR-6873-3p, hsa-miR-5006-3p, hsa-miR-1-3p, hsa-miR-3972, hsa-miR-661, hsa-miR-6733-3p, hsa-miR-4790-5p, hsa-miR-181c-5p, hsa-miR-4471, hsa-miR-1251-5p, hsa-miR-6499-3p, hsa-miR-7109-3p, hsa-miR-6758-5p, hsa-miR-139-5p, hsa-miR-4315, hsa-miR-7110-3p,
hsa-miR-7152-3p, hsa-miR-1324, hsa-miR-199a-5p, hsa-miR-4632-3p, hsa-miR-656-5p, hsa-miR-186-5p, hsa-miR-6507-5p, hsa-miR-219a-5p, hsa-miR-3151-5p, hsa-miR-212-3p, hsa-miR-4441, hsa-miR-942-5p, hsa-miR-135a-5p, hsa-miR-137-3p, hsa-miR-3199, hsa-miR-3119, hsa-miR-877-3p, hsa-miR-7705, hsa-miR-765, hsa-miR-4755-5p, hsa-miR-6766-5p, hsa-miR-552-3p, hsa-miR-4326, hsa-miR-573, hsa-miR-218-5p,
hsa-miR-4644, hsa-miR-1202, hsa-miR-888-3p, hsa-miR-320b, hsa-miR-3187-3p, hsa-miR-622, hsa-miR-4483, hsa-miR-875-5p, hsa-miR-6825-5p, hsa-miR-4659b-3p, hsa-miR-4748, hsa-miR-4795-3p, hsa-miR-711, hsa-miR-4698, hsa-miR-5680, hsa-miR-6832-5p, hsa-miR-6864-5p, hsa-miR-4753-3p, hsa-miR-4740-5p, hsa-miR-6891-3p, hsa-miR-6752-5p, hsa-miR-3666, hsa-miR-6856-5p, hsa-miR-483-5p, hsa-miR-663a,
hsa-miR-670-3p, hsa-miR-1303, hsa-miR-133a-3p, hsa-miR-3150a-3p, hsa-miR-4447, hsa-miR-620, hsa-miR-6131, hsa-miR-3616-5p, hsa-miR-4434, hsa-miR-548ac, hsa-miR-7-1-3p, hsa-miR-4778-3p, hsa-miR-3174, hsa-let-7i-5p, hsa-miR-1276, hsa-miR-4762-5p, hsa-miR-3612, hsa-miR-548aa, hsa-miR-4728-5p, hsa-miR-6875-5p, hsa-miR-6817-3p, hsa-miR-588, hsa-miR-126-3p, hsa-miR-4494, hsa-miR-125b-5p,
hsa-miR-146a-3p, hsa-miR-548h-3p, hsa-miR-8052, hsa-miR-7849-3p, hsa-miR-329-5p, hsa-miR-374b-5p, hsa-miR-221-3p, hsa-miR-520e-3p, hsa-miR-5590-3p, hsa-miR-4298, hsa-miR-4506, hsa-miR-148a-3p, hsa-miR-7110-5p, hsa-let-7a-5p, hsa-miR-22-3p, hsa-miR-6764-5p, hsa-miR-6515-5p, hsa-miR-8485, hsa-miR-5703, hsa-miR-494-3p, hsa-miR-6731-5p, hsa-miR-195-5p, hsa-miR-30c-5p, hsa-miR-6809-3p, hsa-miR-323b-3p,
hsa-miR-5697, hsa-miR-4427, hsa-miR-578, hsa-miR-33a-5p, hsa-miR-30b-5p, hsa-miR-134-5p, hsa-miR-3942-3p, hsa-miR-6866-3p, hsa-miR-7852-3p, hsa-miR-1260b, hsa-miR-3921, hsa-miR-152-3p, hsa-miR-5187-3p, hsa-miR-5007-5p, hsa-miR-4710, hsa-miR-363-5p, hsa-miR-1293, hsa-miR-3667-3p, hsa-miR-4492, hsa-miR-3074-3p, hsa-miR-6740-3p, hsa-miR-6742-3p, hsa-miR-5196-5p, hsa-miR-6776-5p, hsa-miR-4795-5p,
hsa-miR-32-3p, hsa-miR-5006-5p, hsa-miR-193b-5p, hsa-miR-93-5p, hsa-miR-494-5p, hsa-miR-4524b-3p, hsa-miR-9-5p, hsa-miR-132-3p, hsa-miR-1304-3p, hsa-miR-1302, hsa-miR-770-5p, hsa-miR-374a-5p, hsa-miR-664b-3p, hsa-miR-3976, hsa-miR-454-3p, hsa-miR-27b-3p, hsa-miR-301b-5p, hsa-miR-424-5p, hsa-miR-3175, hsa-miR-2115-3p, hsa-miR-142-5p, hsa-miR-6734-3p, hsa-miR-3650, hsa-miR-5692c, hsa-miR-625-5p,
hsa-miR-4423-5p, hsa-miR-30d-5p, hsa-miR-4453, hsa-miR-548s, hsa-miR-3684, hsa-miR-148b-3p, hsa-miR-1270, hsa-miR-6071, hsa-miR-4653-5p, hsa-miR-527, hsa-miR-4722-5p, hsa-miR-4477a, hsa-miR-6742-5p, hsa-miR-299-5p, hsa-miR-6871-5p, hsa-miR-6883-5p, hsa-miR-211-3p, hsa-miR-133a-5p, hsa-miR-5000-5p, hsa-miR-4463, hsa-miR-4435, hsa-miR-1250-3p, hsa-miR-4273, hsa-miR-548at-5p, hsa-miR-6751-5p,
hsa-miR-548aj-3p, hsa-miR-576-5p, hsa-miR-3126-5p, hsa-miR-548am-3p, hsa-miR-513c-3p, hsa-miR-7109-5p, hsa-miR-497-5p, hsa-miR-4524b-5p, hsa-miR-4697-3p, hsa-miR-939-5p, hsa-miR-6783-5p, hsa-miR-15a-5p, hsa-miR-6129, hsa-miR-26b-5p, hsa-miR-383-3p, hsa-miR-3662, hsa-miR-1912-3p, hsa-miR-146b-5p, hsa-miR-6797-5p, hsa-miR-650, hsa-miR-6760-5p, hsa-miR-200c-3p, hsa-miR-200a-3p, hsa-miR-6756-5p, hsa-miR-627-3p,
hsa-miR-4306
